Unverricht-Lundborg syndrome
Mus musculus, Rat Genome Database disease ontology annotations

A progressive myoclonus epilepsy characterized by onset between 6 and 13 years of age of action- and stimulus-sensitive myoclonus, tonic-clonic seizures with ataxia, and a mild cognitive decline.

Identifier: DOID:3535
Synonyms: Baltic myoclonic epilepsies; Baltic myoclonic epilepsy; Baltic myoclonus; Baltic myoclonus epilepsies; Baltic myoclonus epilepsy; Epilepsy, Progressive Myoclonic 1
Parent terms: is a progressive myoclonus epilepsy; is a Nervous System Heredodegenerative Disorders
Child terms with annotated genes: progressive myoclonus epilepsy 1B (1); progressive myoclonus epilepsy 1A (1)
Evidence codes: IAGP association of genotype and phenotype; ISO sequence orthology

Genes annotated directly (1):
- Cstb (cystatin B): IAGP from MouseDO; ISO from OMIM; ISO from CTD PMID:11814737; 1 more

Further genes annotated to more specific terms (1):
Prickle1
